GO term: RNA polymerase III type 3 promoter sequence-specific DNA binding
Species: Macaca mulatta
Database: Gene Ontology annotations
Description: Binding to a sequence of DNA that is a part of a type 3 promoter that controls transcription by RNA polymerase III (Pol III). A type 3 Pol III promoter is composed of elements upstream of the transcription start site, including a TATA box. The human U6 snRNA gene has a type 3 promoter. Type 3 Pol III promoters have not been observed in S. cerevisiae.
Identifier: GO:0001006
Parent terms: is a RNA polymerase III cis-regulatory region sequence-specific DNA binding
Aspect: molecular function
Evidence codes: IBA biological aspect of ancestor; IEA electronic annotation

Genes annotated directly (3):
- BRF2 (BRF2 RNA polymerase III transcription initiation factor subunit): enables, IEA
- MAF1 (MAF1 negative regulator of RNA polymerase III): enables, IEA
- MTOR (mechanistic target of rapamycin kinase): enables, IEA

Genes annotated directly: enables, IBA (4):
BDP1 SNAPC4 SNAPC3 BRF1
